Gene list: HL60
Species: Homo sapiens
Database: Enrichr library ARCHS4 Cell-lines
Set type: genes most highly and specifically expressed in a cell line or tissue across uniformly processed public RNA-seq samples
Resource: http://amp.pharm.mssm.edu/archs4

Genes (2395):
ABCB10, ABCC11, ABCD2, ABHD1, ABHD17AP1, ABHD17AP3, ABHD17AP5, ABI3, ABT1P1, ABTB3, ACAP1, ACP3, ACP4, ACRV1, ACSL5, ACSM1, ACTBP9, ACTG1P10, ACTG1P11, ACTG1P14, ACTG1P2, ACTG1P3, ACTR3BP4, ADAD2, ADAM1A,
ADAM28, ADAM8, ADCK5, ADCY4, ADCY7, ADGRB1, ADGRE1, ADGRE3, ADGRE4P, ADGRG3, ADGRG5, ADORA3, ADPGK, ADRB2, ADSL, AEBP1, AFF2, AFF3, AFG2A, AGAP10P, AGAP13P, AGAP2, AGAP7P, AGGF1P2, AGPAT5,
AGTPBP1, AHRR, AIF1, AIMP1P1, AK2P2, AKNA, AKR7A2P1, ALAS1, ALG1L13P, ALG1L15P, ALG1L3P, ALOX5, ALOX5AP, ALS2, AMDHD1, ANAPC1P1, ANAPC5, ANGPT4, ANGPTL6, ANGPTL7, ANKLE1, ANKRD13D, ANKRD18A, ANKRD18DP, ANKRD22,
ANKRD23, ANKRD27, ANKRD33B, ANKRD35, ANKRD36C, ANKRD44, ANKRD55, ANKRD63, ANO7, ANP32D, ANPEP, ANTKMT, ANTXRL, ANTXRLP1, AOAH, AOC1, AOX2P, AOX3P, APBB1IP, APOBEC4, APOBR, APOC2, APOC4-APOC2, ARF1P2, ARHGAP15,
ARHGAP25, ARHGAP26, ARHGAP27, ARHGAP30, ARHGAP4, ARHGAP45, ARHGAP9, ARHGDIB, ARHGEF1, ARHGEF18, ARHGEF6, ARID5A, ARK2C, ARL11, ARL2BPP2, ARL4C, ARMC10P1, ARPC2, ARPP21, ASB12, ASB14, ASB2, ASCL2, ASPHD2, ASPN,
ASPNAT, ASRGL1, ASS1P12, ASS1P2, ASTL, ATAD5, ATCAY, ATG16L2, ATG7, ATM, ATP12A, ATP1A3, ATP1A4, ATP1B1P1, ATP23, ATP2A3, ATP5F1A, ATP5F1AP3, ATP5F1EP2, ATP5MC2P3, ATP5PBP1, ATP5PDP4, ATP6V0A2, ATP6V0B, ATP8A1,
ATP8B4, ATP9B, AURKAP1, AVP, AVPR1B, AVPR2, AZU1, B2M, B3GALNT1P1, B3GNT7, B3GNT8, BAHCC1, BANK1, BATF, BCAS2P2, BCKDHB, BCL11A, BCL2, BCL2A1, BCL2L15, BCRP3, BDH1, BDH2P1, BEND3P1, BEX1,
BHLHE22, BIK, BIN2, BIN2P1, BIRC6, BLACE, BLM, BMF, BMP10, BMP8A, BMS1P15, BMS1P2, BMS1P7, BNIP2, BNIP3P10, BNIP3P18, BNIP3P41, BNIP3P42, BNIP3P8, BOD1L1, BPI, BPIFB9P, BRCA2, BRD7P4, BRD7P6,
BRD9P2, BRI3BP, BRI3BPP1, BRI3P1, BRICD5, BST1, BTBD10P2, BTBD18, BTBD6P1, BTF3P12, BTF3P6, BTK, C1DP1, C1GALT1P1, C1QA, C1QTNF3, C3AR1, CA2, CA8, CACNA1E, CACNA2D4, CALHM1, CALR, CAMKK2, CAMKV,
CAMP, CANX, CAP2P1, CAPN11, CAPN3, CAPNS2, CARD16, CARD8, CARD9, CARMIL2, CASP1, CAT, CBX3P2, CBX5P1, CCDC134, CCDC141, CCDC154, CCDC169-SOHLH2, CCDC69, CCDC7, CCDC73, CCDC78, CCDC81, CCDC88B, CCL1,
CCL2, CCL23, CCL3, CCL3L3, CCL4, CCL4L2, CCL5, CCNA1, CCNB1IP1P1, CCNB2P1, CCND2, CCNHP1, CCNL2P1, CCR1, CCR2, CCR3, CCR5, CCR8, CCR9, CCT4P2, CCT6P4, CD101, CD160, CD1D, CD2,
CD200R1, CD226, CD244, CD247, CD300A, CD300C, CD300LB, CD300LF, CD300LG, CD302, CD33, CD37, CD38, CD3E, CD4, CD40LG, CD47, CD48, CD5, CD52, CD53, CD5L, CD72, CD74, CD79A,
CD83, CD84, CD86, CDC20P1, CDC42EP3P1, CDC42P5, CDCA4P4, CDCA7L, CDH23, CDHR5, CDK15, CDKL4, CEACAM21, CEACAM22P, CEACAM3, CEACAM4, CEBPA, CEBPE, CEL, CELA1, CELF2, CENPCP1, CENPP, CENPU, CENPUP2,
CEP152, CEP170P1, CEP192, CEP350, CERKL, CES4A, CFAP119, CFD, CFP, CGAS, CGREF1, CHCHD4P5, CHCHD7, CHI3L1, CHRNA10, CHRNA6, CHRNB2, CHRNG, CHST11, CHST12, CHTF18, CIB3, CIBAR1P2, CICP16, CICP26,
CIMAP1A, CKM, CKS1BP3, CLC, CLCN7, CLDN20, CLEC11A, CLEC12A, CLEC12B, CLEC1B, CLEC4A, CLEC4C, CLEC4D, CLEC5A, CLN6, CLNS1A, CLNS1AP1, CLTCL1, CMA1, CMPK2, CMTM1, CNDP1, CNKSR2, CNN2P1, CNN2P3,
CNN2P4, CNN2P8, CNN2P9, CNR2, CNTF, CNTNAP4, CNTRL, COL10A1, COL23A1, COLQ, CORO1A, CORO2A, CORO7, CORO7-PAM16, COTL1, COX6A1P2, COX6CP10, CPA3, CPAP, CPD, CPNE6, CPNE9, CPSF1P1, CPSF4L, CPT1A,
CPXM1, CR1, CRACR2A, CRIPTOP5, CRIPTOP6, CRYBB1, CRYGS, CSF1R, CSF2RA, CSF2RB, CSF3R, CSKMT, CST7, CSTA, CSTL1, CTAGE11P, CTDP1, CTF2P, CTRC, CTRL, CTSG, CTSS, CTSW, CX3CR1, CXCR1,
CXCR2, CXCR2P1, CXCR3, CXCR4, CXCR6, CXXC1, CYBB, CYCSP1, CYCSP25, CYCSP29, CYCSP39, CYCSP45, CYP2D7, CYP2D8P, CYP2E1, CYRIA, CYSLTR1, CYSLTR2, CYTH4, CYTIP, DACH1, DAGLB, DAPL1, DAPP1, DAZL,
DBIL5P2, DCAF13P3, DCAF4L1, DCAF8L1, DCAF8L2, DDN, DDOST, DDX10P1, DDX11L16, DDX12P, DDX18P5, DDX50P2, DEF6, DENND10P1, DENND1B, DENND1C, DENND3, DEPDC5, DERL3, DFFBP1, DGKE, DGKG, DGKZ, DGKZP1, DHX15,
DISC1, DKK2, DLEC1, DLEU7, DLL4, DMC1, DNAH1, DNASE1L2, DOC2GP, DOCK10, DOCK11, DOCK11P1, DOCK2, DOCK8, DOK2, DOK3, DOP1B, DPEP2, DPRXP1, DPRXP4, DPY19L2P2, DRICH1, DSC1, DTX1, DTX2P1,
DUSP2, DUT, DUTP2, DUTP7, DUXAP8, DYDC1, DYM, DZANK1, E2F3P1, EAF2, EBAG9P1, EBF3, EBLN2, ECM2, ECT2L, EDDM3CP, EDEM3, EEF1A1P1, EEF1A1P10, EEF1A1P11, EEF1A1P12, EEF1A1P13, EEF1A1P16, EEF1A1P17, EEF1A1P19,
EEF1A1P2, EEF1A1P24, EEF1A1P25, EEF1A1P26, EEF1A1P27, EEF1A1P29, EEF1A1P3, EEF1A1P32, EEF1A1P4, EEF1A1P6, EEF1A1P7, EEF1A1P8, EEF1A1P9, EEF1B2, EEF1B2P1, EEF1B2P2, EEF1B2P3, EEF1B2P6, EEF1B2P7, EEF1DP3, EEF1DP7, EEF1GP1, EEF1GP2, EEPD1, EGLN3P1,
EIF3EP1, EIF3EP2, EIF3FP3, EIF3L, EIF3LP1, EIF3LP3, EIF4A2P2, EIF4BP5, EIF4BP7, EIF4BP9, EIF4E2P1, EIF4EBP3, EIF4EP1, ELAC1, ELANE, ELK2BP, ELMO1, ELOA2, ELOA3BP, ELOA3DP, ELOA3P, ELOCP31, ELOCP33, EMB, EMBP1,
EMILIN2, ENO1P4, ENTPD1, ENTPD7, EPB41L3, EPG5, EPHA8, EPX, ERP27, ERVFRD-1, ESRRAP1, ESYT1, ETF1P1, ETF1P2, ETV6, EVI2A, EVI2B, F13A1, F8A3, FABP5P5, FAH, FAM135A, FAM149B1P1, FAM185BP, FAM204BP,
FAM228A, FAM231B, FAM32BP, FAM74A4, FAM78A, FAM91A3P, FANCD2P2, FAR2, FARSA, FAT2, FBN2, FBP1, FBXL13, FBXW4P1, FCAMR, FCAR, FCER1A, FCER1G, FCF1P5, FCF1P7, FCF1P8, FCGR1A, FCGR1BP, FCGR1CP, FCGR2B,
FCGR2C, FCHO1, FCRL1, FCRL2, FCRL4, FDPSP5, FDPSP7, FDX1P1, FDXACB1, FERMT3, FES, FFAR4, FGD3, FGF6, FGFBP2, FGL2, FGR, FIBCD1, FKBP4P6, FKBP6, FLI1, FLT3, FMNL1, FNDC8, FNDC9,
FNTAP2, FOXK1, FOXN2, FPR2, FRMD7, FRY, FRYL, FSTL5, FTCDNL1, FTH1P24, FTLP10, FUCA1, FUT4, FUT7, FYB1, GAB3, GABRB2, GALNT14, GALNT8, GAPDHP2, GAPDHP39, GAPDHP42, GAPDHP44, GAPDHP46, GAPDHP49,
GAPDHP51, GAPDHP52, GAPDHP60, GAPDHP61, GAPT, GAS7, GBGT1, GCA, GCDH, GCGR, GCHFR, GCM2, GCNA, GCNT1, GCNT1P1, GCNT1P3, GCNT7, GCSAML, GCSHP4, GDF10, GFI1, GFOD1, GGT1, GGTLC4P, GHDC,
GHRL, GIMAP1, GIMAP2, GIMAP5, GIMAP6, GIT2, GJA3, GLULP5, GM2A, GMFG, GMIP, GNA15, GNAI2, GNG2, GNGT2, GNLY, GNMT, GNRHR, GNRHR2P1, GOLGA2P11, GOLGA2P3Y, GOLGA3, GOLGA5P1, GOLGA8EP, GOLGA8H,
GOLGA8IP, GOLGA8J, GOLGA8K, GOLGA8M, GOLGA8N, GOLGA8O, GOLGA8Q, GOLGA8R, GOLGA8S, GOLGA8UP, GOLM2P1, GP9, GPBAR1, GPC2, GPR12, GPR132, GPR141, GPR146, GPR152, GPR160, GPR18, GPR183, GPR20, GPR21, GPR22,
GPR25, GPR27, GPR34, GPR35, GPR52, GPR55, GPR65, GPR75-ASB3, GPR79P, GPR84, GPR85, GPS2P1, GPSM3, GRAMD1B, GRAMD4, GRAMD4P7, GRIK5, GRIN3A, GRK1, GRK2, GRK3, GRK6, GRK6P1, GSG1, GTF3C5,
GTSF1, GTSF1L, GUCY2D, GUCY2F, GUCY2GP, GUSB, GUSBP1, GUSBP2, GUSBP3, GUSBP4, GVINP1, GVQW1, GXYLT1P3, GXYLT1P4, GXYLT1P6, GYG1P1, GYG1P3, GYG2P1, GYPC, H1-1, H1-2, H1-3, H1-4, H1-5, H1-6,
H2AC1, H2AC11, H2AC12, H2AC13, H2AC15, H2AC16, H2AC17, H2AC18, H2AC19, H2AC20, H2AC21, H2AC4, H2AC7, H2AC8, H2BC1, H2BC11, H2BC12L, H2BC13, H2BC15, H2BC16P, H2BC17, H2BC18, H2BC27P, H2BC2P, H2BC4,
H2BC5, H2BC6, H2BC7, H2BP1, H2BP2, H2BP6, H3C1, H3C10, H3C11, H3C12, H3C13, H3C14, H3C15, H3C2, H3C4, H3P36, H4C1, H4C11, H4C13, H4C14, H4C15, H4C2, H4C3, H4C4, H4C5,
H4C8, HAAO, HACD4, HAGHL, HAL, HCG4P3, HCG4P7, HCK, HCLS1, HCST, HDAC4, HDC, HELB, HEMK1, HENMT1, HERC1, HERC2, HERC2P10, HERC5, HGF, HIGD1B, HK2P1, HK3, HLA-B, HLA-E,
HLA-J, HLX, HMGA1P1, HMGA1P2, HMGB1P10, HMGB1P20, HMGB1P28, HMGB1P37, HMGB1P41, HMGB1P8, HMGB3P14, HMGB3P21, HMGB3P4, HMGB3P9, HMGN1P28, HMGN1P35, HMGN1P36, HMGN2P17, HMGN2P18, HMGN2P3, HMGN2P31, HMGN2P5, HMGN2P6, HMGN2P8, HNRNPA1L2,
HNRNPA1P12, HNRNPA1P21, HNRNPA1P26, HNRNPA1P28, HNRNPA1P34, HNRNPA1P35, HNRNPA1P49, HNRNPA1P5, HNRNPA1P52, HNRNPA1P57, HNRNPA1P62, HNRNPA1P67, HNRNPA1P68, HNRNPA1P76, HNRNPA3P15, HNRNPCP7, HNRNPMP1, HPDL, HPGD, HPGDS, HRH4, HS6ST1, HSD17B11, HSH2D, HSP90AA6P,
HSPA8P19, HSPA8P3, HSPA9P1, HSPD1P1, HSPE1P10, HSPE1P11, HSPE1P3, HTR1DP1, HTR2B, HTR5BP, HTR7P1, HVCN1, ICAM3, ICOSLG, IDO2, IFFO1, IFIT1P1, IGFALS, IGHEP2, IGLL1, IGLL3P, IGLV1-41, IGLV4-60, IGSF10, IGSF6,
IGSF9B, IHO1, IKBKE, IKZF1, IKZF2, IKZF3, IL10RA, IL10RB, IL12RB1, IL12RB2, IL16, IL17RA, IL18R1, IL18RAP, IL1B, IL22RA2, IL23R, IL2RG, IL33R, IL5RA, IL6R, IL9R, IL9RP3, ILDR2, IMMP1LP1,
IMPA2, IMPACT, IMPDH1P11, INKA1, INPP4A, INPP5B, INPP5D, INSR, INSYN2B, INTS4P2, INTS6L, IPCEF1, IPPKP1, IRAG2, IRAK3, IRGM, ISL2, ISX, ITGA2B, ITGA4, ITGAL, ITGAM, ITGAX, ITGB2, ITGB7,
ITIH4, ITLN1, ITM2A, ITM2BP1, ITM2C, ITPKB, ITPR1, ITPR2, IZUMO2, IZUMO4, JAML, JSRP1, KARS1P1, KATNB1, KATNBL1P3, KBTBD11, KBTBD12, KBTBD8, KCNA6, KCNAB1, KCNAB2, KCNE3, KCNG2, KCNH2, KCNH4,
KCNJ1, KCNJ13, KCNK17, KCNK5, KCNMB1, KCNN2, KCNQ5, KCNRG, KCNS1, KCNV2, KCTD4, KCTD9P1, KCTD9P4, KDM5A, KIAA0930, KIF21B, KIR3DL1, KIR3DL2, KIRREL3, KL, KLF13, KLF17P1, KLF3P1, KLF4P1, KLHL2P1,
KLHL32, KLHL6, KLRB1, KNOP1P1, KNOP1P2, KNOP1P4, KNTC1, KREMEN2, KRR1P1, KRT17P3, KRT17P6, KRT18P31, KRT18P57, KRT18P60, KRT18P62, KRT18P63, KRT18P7, KRT42P, KRT8P39, KRT8P46, KRTAP9-6, KY, LAIR1, LAIR2, LAMP5,
LAP3P2, LAPTM5, LARP4P, LAT, LAT2, LAX1, LBR, LCP1, LCP2, LCT, LDC1P, LDHAL6A, LDHAL6FP, LDHAP2, LDHAP3, LDHAP7, LDHBP1, LDHBP2, LDLRAD2, LEKR1, LETM1P2, LFNG, LGALS12, LGALS9, LGALS9B,
LGALS9C, LHB, LILRA1, LILRA2, LILRA3, LILRA4, LILRA5, LILRB1, LILRB2, LILRB3, LIMD2, LIN7A, LINC00265-2P, LINGO3, LIPJ, LIPM, LIPN, LKAAEAR1, LLPHP2, LMO2, LOXHD1, LPCAT2, LPL, LPO, LPXN,
LRCH4, LRG1, LRMDA, LRP3, LRP5L, LRPAP1, LRPPRC, LRRC14B, LRRC18, LRRC19, LRRC25, LRRC34, LRRC37A, LRRC37A15P, LRRC4, LRRC63, LRRIQ3, LRTM2, LRTM3, LSMEM2, LSP1, LST1, LTB, LTC4S, LY75,
LY75-CD302, LY86, LY9, LY96, LYL1, LYST, LYZ, M1AP, M6PR, MAB21L2, MAD1L1, MAEL, MAGEA4, MAGEA9, MAGEB10, MAGEB16, MAGEB6, MAML3, MAN1C1, MAN2B1, MAN2B2, MAP10, MAP4K1, MAP4K2, MAPKAPK3,
MARCKSL1P1, MARK2P11, MARK2P17, MARK2P6, MARK2P8, MARK3P3, MARS2, MATK, MBL1P, MBOAT1, MBP, MCCC1, MCEMP1, MCM2, MCM4, MCM5, MCM6, MCTP2, MDN1, ME3, MEFV, MEI1, MEIKIN, MESTP1, METTL21AP1,
METTL25, MFNG, MFSD1, MFSD1P1, MFSD2A, MFSD2B, MFSD6L, MGA, MGAM, MGAM2, MGAT3, MGAT4A, MINAR1, MIS18BP1, MKRN3, MKRN4P, MKRN5P, MLC1, MLEC, MMP25, MNDA, MORF4L1P4, MPEG1, MPO, MPPE1,
MPPED1, MPZ, MRC2, MRGPRE, MROH6, MROH7-TTC4, MRPL30P1, MRPL35P3, MRPL37P1, MRPL42P6, MRPL48P1, MRPS10P2, MRPS18AP1, MRPS33P2, MRPS6P2, MRTFA, MS4A10, MS4A3, MS4A4A, MS4A4E, MS4A6A, MS4A7, MSNP1, MSRA, MSTO2P,
MSX2P1, MT3, MTCO1P25, MTCO1P28, MTCO3P29, MTHFD2P5, MTMR8, MTND2P12, MTND4P15, MYB, MYBPC3, MYBPH, MYC, MYH15, MYL6BP1, MYLK2, MYO18B, MYO1F, MYO1G, MZB1, N4BP2L1, NACA3P, NAMPTP1, NANOGP5, NAP1L1P1,
NBEAL1, NCAPH2, NCF1, NCF1B, NCF1C, NCF2, NCF4, NCKAP1L, NCOA4, NCR3, NCR3LG1, NDUFA8P1, NDUFAF4P1, NDUFB4P1, NDUFB5P2, NDUFB8P2, NECTIN1, NEFH, NEFHP1, NEIL3, NFAM1, NFATC1, NFATC2, NFE2, NHLRC4,
NIBAN1, NIFKP3, NIFKP6, NIP7P3, NKAPL, NKG7, NLRC3, NLRC4, NLRC5, NLRP12, NLRP3, NME8, NOC2LP1, NOC2LP2, NOD2, NOL6, NOP53, NOP56P1, NPIPB15, NPIPB6, NPIPB9, NPM1P12, NPM1P26, NPM1P29, NPM1P9,
NRIP2, NRN1, NRROS, NRXN2, NSFP1, NT5M, NTNG2, NUCB2, NUDT1, NUP50, NUTM1, NUTM2A, NUTM2E, NUTM2G, NXF3, NXT2, ODCP, OGN, OLA1P2, OLIG1, OLIG2, OMD, OMG, OPRL1, OR10AD1,
OR13I1P, OR13Z1P, OR13Z2P, OR13Z3P, OR14I1, OR2AD1P, OR2B11, OR2B3, OR2D2, OR2D3, OR2G1P, OR2H4P, OR2J2, OR2N1P, OR2P1P, OR2U1P, OR2U2P, OR2W1, OR4F16, OR4F29, OR52B2, OR52I1, OR52K3P, OR52W1, OR55B1P,
OR6A2, OR6L2P, OR7E117P, OR7E126P, OR7E128P, OR7E7P, OR7M1P, OR8R1P, OR9A1P, OR9A3P, OR9A4, ORAI2, ORC1, OSBPL5, OSCAR, OSM, OSTCP6, OSTCP8, OTOF, OTP, OTUD4P1, OTULINL, OVOL3, OXER1, P2RX1,
P2RX3, P2RX7, P2RY10, P2RY13, P2RY14, P2RY2, P2RY8, P4HB, PABPC1P1, PACC1, PADI2, PADI4, PAG1, PALD1, PAOX, PARD6G, PARP1P1, PARP4P1, PARP4P2, PARP8, PARVG, PBRM1, PCDH12, PCDHGA11, PCDHGB4,
PCNPP1, PDCD11, PDE1B, PDE1C, PDE6H, PDHA1P1, PDLIM1P4, PDSS1P1, PEBP1P3, PECAM1, PENK, PER2, PEX5L, PGA3, PGAM1P10, PGAM1P6, PGBD5, PGDP1, PGLYRP1, PGM2, PGPEP1L, PHB1P12, PHB1P15, PHB1P19, PHB1P3,
PHB1P9, PHOSPHO1, PIGG, PIGHP1, PIGN, PIK3AP1, PIK3CD, PIK3CG, PIK3R5, PIK3R6, PIKFYVE, PILRA, PIN4P1, PIWIL1, PIWIL4, PKD1P1, PLA2G2C, PLA2G2F, PLA2G4B, PLA2G5, PLAAT5, PLAC8, PLAUR, PLB1, PLCB2,
PLCG2, PLCL2, PLD4, PLEK, PLEKHM1P1, PLEKHO2, PLLP, PLPPR3, PLPPR4, PLXNC1, PM20D2, PMCH, PMCHL1, PMFBP1, PMS2P10, PMS2P2, PMS2P5, PMS2P7, PMS2P9, PNLDC1, PNMA5, PNPLA1, PNPT1P1, POLD1, POLE,
POLHP1, POLK, POLM, POLN, POLR1A, POLR2J2, POLR2MP1, POLR3DP1, POLRMTP1, POM121L14P, POM121L6P, POM121L7P, POM121L9P, POMK, POTEA, POU4F1, POU5F1P3, POU5F1P4, POU5F1P6, PPAN-P2RY11, PPARGC1B, PPIAP2, PPIAP3, PPIAP9, PPIEL,
PPIHP1, PPP1R14BP3, PPP1R1AP1, PPP1R1B, PPP1R26P1, PPP1R27, PPP1R2C, PPP6R1, PRAM1, PRDM13, PRDM8, PRDX2P3, PRDX3P1, PRELID1P1, PRELID1P3, PRELID2P1, PREX1, PRF1, PRG2, PRG3, PRKCB, PRKDC, PRL, PRMT1P1, PRMT8,
PROK2, PRR23C, PRRT4, PRSS33, PRSS36, PRSS37, PRSS51, PRSS57, PRTN3, PSD4, PSMB10, PSMB8, PSMD10P1, PSPC1P2, PSTPIP1, PSTPIP2, PTAFR, PTCHD3, PTDSS1, PTEN, PTENP1, PTGDR2, PTGER2, PTGER4, PTGES3L-AARSD1,
PTGES3P2, PTGS1, PTH2R, PTK2B, PTMAP2, PTMAP4, PTPN22, PTPN6, PTPN7, PTPRC, PTPRCAP, PTPRE, PTX4, PUDPP2, PWWP2AP1, PXK, PYCARD, PYHIN1, QARS, QRFPR, QTGAL, RAB37, RAB3C, RAB3D, RAB44,
RAB4B-EGLN2, RAB5CP1, RAB7B, RAC2, RAD23BP3, RAD51AP1P1, RAD9B, RAG2, RALGAPA2, RANP8, RASA3, RASA4CP, RASAL1, RASAL3, RASGRP2, RASGRP4, RASSF2, RASSF4, RASSF5, RBBP4P1, RBBP4P2, RBBP8P1, RBFA, RBL1, RBM11,
RBM15, RBM17P4, RBM43P1, RBM44, RBMS1P1, RBPMS2P1, RCC2P1, RCC2P4, RCC2P6, RCSD1, RECQL4, RELL1, RELL2, RELT, RENBP, RESP18, RET, RETN, RFLNB, RFTN1, RFX8, RGL4, RGPD2, RGS1, RGS14,
RGS17P1, RGS18, RGS19, RGS8, RGS9BP, RHO, RHOH, RHOT1P3, RHOXF1, RHOXF1P1, RHOXF1P2, RHOXF1P3, RILPL2, RIMBP3C, RIMKLBP1, RIN3, RINL, RIPK3, RNASE10, RNASE2, RNASE3, RNASE6, RNASEH2B, RNASET2, RNF103-CHMP3,
RNF125, RNF126P1, RNF138P1, RNF152P1, RNF175, RNF24, RNFT1P3, ROCK1, ROPN1B, ROPN1L, RPA4, RPEP3, RPEP4, RPGR, RPL10AP1, RPL10AP2, RPL10L, RPL10P15, RPL12P15, RPL12P38, RPL12P44, RPL13A, RPL13AP3, RPL13AP6, RPL13P4,
RPL14P3, RPL15P20, RPL17, RPL17P20, RPL17P22, RPL17P25, RPL17P26, RPL17P41, RPL18AP16, RPL18P10, RPL19, RPL21, RPL21P10, RPL21P109, RPL21P112, RPL21P116, RPL21P131, RPL21P2, RPL21P4, RPL21P65, RPL23AP11, RPL23AP17, RPL23AP20, RPL23AP30, RPL23AP33,
RPL23AP40, RPL23AP50, RPL23AP52, RPL23AP58, RPL23AP69, RPL23AP76, RPL23AP96, RPL24P2, RPL24P7, RPL27P12, RPL29P14, RPL30P2, RPL30P4, RPL31P49, RPL34P33, RPL35AP31, RPL35P3, RPL39P5, RPL3P1, RPL41P2, RPL4P4, RPL4P6, RPL5P12, RPL5P21, RPL5P23,
RPL5P24, RPL5P29, RPL5P4, RPL5P9, RPL7AP11, RPL7L1P11, RPL7P11, RPL7P25, RPL7P49, RPL7P52, RPL7P7, RPL9P30, RPL9P33, RPLP0P6, RPLP1P13, RPN1, RPS11, RPS11P5, RPS12P23, RPS12P27, RPS12P31, RPS15AP1, RPS15AP12, RPS15AP16, RPS16P5,
RPS16P9, RPS17P13, RPS17P5, RPS19P1, RPS20, RPS20P15, RPS20P2, RPS20P4, RPS20P5, RPS23P9, RPS27AP3, RPS27P14, RPS2P28, RPS2P32, RPS2P39, RPS2P41, RPS2P44, RPS2P48, RPS2P52, RPS3AP29, RPS3AP44, RPS3P2, RPS3P7, RPS4XP14, RPS4XP22,
RPS5, RPS5P2, RPS6KA1, RPS6P22, RPS6P25, RPS7P14, RPS7P4, RPS8P10, RPS9, RPSA, RPSAP11, RPSAP13, RPSAP14, RPSAP16, RPSAP19, RPSAP21, RPSAP3, RPSAP41, RPSAP46, RPSAP50, RPSAP53, RPSAP57, RPSAP6, RPSAP74, RPSAP8,
RRAGD, RRN3P1, RRN3P2, RRP7BP, RSPH6A, RTEL1P1, RTL3, RTL5, RTTN, RUNX2, RUNX3, RWDD4P1, RWDD4P2, RXFP2, RXFP4, RYKP1, S100A8, S100A9, S100B, S100Z, S1PR4, SACS, SAMD11P1, SAMD9L, SAMM50P1,
SAMSN1, SAP25, SAPCD2P3, SASH3, SATB1, SAXO6, SBNO1, SCART1, SCN11A, SCUBE1, SDHAP3, SDHDP2, SDK2, SEBOX, SEC11C, SEC13P1, SEC14L1P1, SEH1L, SEL1L2, SELL, SELPLG, SEMA3G, SEMA4A, SEMA4D, SEPTIN1,
SEPTIN14P12, SEPTIN7P6, SEPTIN7P9, SERPINB10, SERPINB2, SERPINB8, SETDB2, SEZ6L, SF3A3P1, SF3A3P2, SFTPD, SH2D1A, SH2D3C, SH2D4B, SH3GL1P2, SHLD2P1, SHLD2P2, SHLD2P3, SHMT1P1, SIGLEC10, SIGLEC11, SIGLEC12, SIGLEC14, SIGLEC16, SIGLEC17P,
SIGLEC22P, SIGLEC29P, SIGLEC5, SIGLEC6, SIGLEC7, SIGLEC8, SIGLEC9, SINHCAFP1, SIPA1, SIRPAP1, SIRPB1, SIRPB2, SIRPD, SIRPG, SIRT7, SIT1, SIVA1, SKOR1, SLA, SLA2, SLAIN1, SLAMF6, SLAMF8, SLC15A2, SLC15A3,
SLC16A10, SLC16A3, SLC16A6P1, SLC16A7, SLC17A9, SLC1A4, SLC22A15, SLC22A16, SLC24A3, SLC24A4, SLC25A14P1, SLC25A19, SLC25A39P1, SLC25A52, SLC25A5P1, SLC25A6P3, SLC26A2, SLC26A8, SLC27A2, SLC28A3, SLC2A3P1, SLC2A3P4, SLC35E1P1, SLC36A2, SLC36A3,
SLC38A5, SLC39A11, SLC39A3, SLC39A8, SLC43A1, SLC43A3, SLC45A3, SLC45A4, SLC60A2, SLC66A2, SLC75A1, SLC7A10, SLC7A5P1, SLC7A5P2, SLC8A1, SLC8B1, SLFN11, SLFN13, SLFNL1, SLX1B, SLX4, SMAD2, SMARCA2, SMARCE1P1, SMCHD1,
SMG1P1, SMG1P2, SMG1P3, SMG1P4, SMG1P5, SMG1P6, SMIM17, SMIM24, SMIM5, SMPD3, SMURF2P1, SMYD1, SNAI3, SNRPCP4, SNRPFP1, SNRPGP2, SNTB1, SNX18P9, SNX19P2, SNX20, SNX29P1, SNX29P2, SNX32, SNX5P1, SOCS5P4,
SOHLH2, SORL1, SOWAHD, SOX10, SP140, SP3P, SPAG8, SPATA8, SPCS3, SPDYE1, SPDYE10, SPDYE11, SPDYE2B, SPDYE8, SPDYE9, SPECC1L-ADORA2A, SPEF2, SPI1, SPINK2, SPN, SPNS2, SPNS3, SPRN, SPTLC1P1, SRGN,
SRMP2, SRP72P2, SRP9P1, SRPRB, SRRM1P3, SRSF10P1, SSR3, ST3GAL1P1, ST3GAL4, ST3GAL6, ST8SIA4, STAC3, STAG3L1, STAP1, STIMATE, STIMATE-MUSTN1, STK10, STK11IP, STK17B, STK4, STX11, STX8P1, STXBP5L, SUCLA2P1, SUCNR1,
SUGT1P2, SUGT1P3, SUMO1P1, SV2B, SVOP, SVOPL, SYCE1, SYCP2L, SYCP3, SYK, SYNE3, SYNGR1, SYT11, SYTL1, TACR1, TAF1L, TAF4B, TAF9BP1, TAGAP, TAGLN2P1, TALDO1, TAOK3, TAPBPL, TAS1R3, TAS2R12P,
TAS2R13, TAS2R15P, TAS2R19, TAS2R20, TAS2R3, TAS2R30, TAS2R31, TAS2R4, TAS2R40, TAS2R42, TAS2R43, TAS2R46, TAS2R50, TAS2R63P, TAS2R64P, TATDN2P1, TATDN2P2, TBC1D1, TBC1D10C, TBC1D29P, TBC1D2B, TBC1D3C, TBC1D3E, TBPL2, TBXAS1,
TCEA1P2, TCF3P1, TCIRG1, TELO2, TENT5A, TENT5C, TERB1, TERT, TESC, TESPA1, TEX12, TEX13C, TEX13D, TEX15, TEX22, TFDP2, TFEC, TFRC, TGIF2P1, TGM5, THADA, THBS4, THEMIS2, THSD7A, TIFAB,
TIMCCP1, TIMM9P1, TIMM9P2, TIPE2, TKTL1, TLDC2, TLR1, TLR2, TLR4, TLR7, TLR8, TLR9, TMBIM7P, TMC8, TMED10P2, TMED3, TMEM145, TMEM14EP, TMEM154, TMEM156, TMEM170B, TMEM255B, TMEM52B, TMEM63C, TMEM71,
TMEM72, TMEM86B, TMIGD3, TMOD2, TMPPE, TMPRSS9, TMSB4XP4, TMX3, TNF, TNFAIP8, TNFRSF1B, TNFRSF8, TNFSF13B, TNFSF14, TNNI2, TNNT3, TNRC18P2, TNRC18P3, TONSL, TOP1MT, TOP2B, TOPAZ1, TOPORSLP, TP53TG5, TPH1,
TPM3P7, TPMTP1, TPMTP2, TPP2, TPRKBP2, TPRX1, TPSAB1, TPSB2, TPSD1, TPST2P1, TPT1P10, TPT1P6, TPT1P9, TPTE2P5, TRAC, TRAF3IP3, TRAPPC8, TRAT1, TRAV36DV7, TRBV7-3, TRBV9, TRDC, TREHP1, TREM1, TREML2,
TREML3P, TREML4, TRERF1, TRGC1, TRGC2, TRGV1, TRGV10, TRGV2, TRGV3, TRGV4, TRGV5, TRGV5P, TRGV8, TRGV9, TRIM60P14, TRIM60P18, TRIM61, TRMT2A, TRPC2, TRPC5, TRPM2, TRPM5, TRPV5, TSGA10IP, TSNARE1,
TSNAX-DISC1, TSPAN16, TSPAN2, TSPAN32, TSPOAP1, TTF2, TUBA3D, TUBA3E, TUBB4BP2, TUBB8P1, TUBB8P2, TUBG1P, TUBGCP3, TUBGCP6, TVP23CP1, TXNL4A, TYRO3P, TYROBP, TYW1B, UBA52, UBA52P8, UBA7, UBAP1L, UBE2SP1, UBE2SP2,
UBE2V2P2, UBE2V2P3, UBE3AP2, UBL5, UGGT1, UGT2B28, UHRF1, ULK4, ULK4P1, ULK4P2, ULK4P3, UNC13D, UNC93B1, UNGP1, UPK3A, UPK3BL1, UPK3BP1, UQCRHL, URB1, URGCP-MRPS24, USP41P, USP44, USP9YP3, VAMP8, VAV1,
VAV3, VCX2, VDAC1P11, VDAC1P4, VDAC2P3, VENTXP6, VILL, VIM2P, VIT, VMAC, VN1R110P, VN1R80P, VN1R82P, VPS4B, VRK1, VSIG4, VSIR, VWC2L, WAS, WBP2NL, WDFY4, WDR17, WDR45BP1, WDR7, WDR90,
WFDC8, WIPF1, WNT1, WNT6, WT1, XKR7, XYLT1, YBX1P1, YBX1P3, YES1P1, YPEL1, YPEL5P1, YPEL5P2, YRDCP2, YWHABP1, YY1P1, ZAP70, ZBED1P1, ZBED4, ZBTB12BP, ZBTB16, ZBTB32, ZBTB44, ZBTB48, ZC3H10,
ZC3H12D, ZDHHC11B, ZDHHC2, ZEB2, ZFP28, ZGRF1, ZIK1, ZIK1P1, ZKSCAN8P1, ZMAT1, ZMYND10, ZMYND12, ZNF101P2, ZNF124, ZNF132, ZNF141, ZNF169, ZNF17, ZNF221, ZNF229, ZNF230, ZNF235, ZNF256, ZNF285, ZNF311,
ZNF322P1, ZNF324B, ZNF350, ZNF407, ZNF417, ZNF445, ZNF460, ZNF461, ZNF470, ZNF492, ZNF502, ZNF516, ZNF530, ZNF543, ZNF547, ZNF549, ZNF551, ZNF557, ZNF577, ZNF583, ZNF586, ZNF587B, ZNF602P, ZNF648, ZNF667,
ZNF671, ZNF70, ZNF705B, ZNF71, ZNF718, ZNF736, ZNF804A, ZNF805, ZNF814, ZNF815P, ZNF831, ZNF849P, ZNF850, ZNF890P, ZNF962P, ZNF99, ZP1, ZSCAN10, ZSCAN23, ZSCAN25
